GO0004439 phosphatidylinositol 4 5 bisphosphate 5 phosphatase activity
Homo sapiens, miEAA, miRWalk GO mature

microRNAs (17):
hsa-miR-1-3p, hsa-miR-324-3p, hsa-miR-378a-3p, hsa-miR-186-5p, hsa-miR-375-3p, hsa-miR-484, hsa-miR-15b-5p, hsa-miR-320a-3p, hsa-miR-10a-5p, hsa-miR-1301-3p, hsa-miR-744-5p, hsa-miR-92a-3p, hsa-miR-425-5p, hsa-miR-26b-5p, hsa-miR-103a-3p, hsa-miR-32-5p, hsa-miR-16-5p
